Organism: Xenopus laevis
Source: Gene Ontology annotations
Aspect: molecular function
Evidence codes: IEA electronic annotation

Genes annotated directly (1):
- acaca.S: enables, IEA

GO term: acetyl-CoA carboxylase activity
Catalysis of the reaction: ATP + acetyl-CoA + HCO3- = ADP + phosphate + malonyl-CoA.
Identifier: GO:0003989
Parent terms: is a CoA carboxylase activity
